Organism: Homo sapiens
Source: GTRD 20.06 (part 1 of 6)
Method: at least one ChIP-seq meta-cluster of the factor in the promoter, -1000 to +100 bp from the transcription start site

Bound genes (15759):
RPL22, MARCHF10-AS1, AL357140.2, PHF19, ALDH3A2, AL157937.1, AP001189.5, AL135910.1, H3-3A, FJX1, RPL32, ENSG00000260420, VPS37C, SIRT4, RAPGEF5, HERC3, MRPL49, NAA16, TMEM259, ENSG00000259285, FAM219B, VIRMA-DT, YIF1B, SHQ1, DMKN,
ENSG00000272192, ENSG00000226822, C17orf114, FGF22, ENSG00000265818, FTSJ1, GCAT, EPHB4, STEAP1, TMEM128, ZNF596, RPP38-DT, ENSG00000248840, KANK2, ETV5, PLEKHA7, PPP2R5C, ENSG00000278513, EPG5, GATAD2B, ZNF461, RNY3P11, ASPSCR1, PGRMC2, CCT6P3,
ABHD14A-ACY1, AC145285.3, RANBP3, ENSG00000268758, KAT6A, WWP2, ENSG00000235497, HMGB3, ANXA9, AC008897.2, STRAP, ENSG00000283635, ENO4, ADAMTS18, CCDC88B, ENSG00000235289, TZMP1, EPHA4, CAPN1-AS1, AL049612.1, CS, LOC101927687, PYY, AC073314.1, BMS1P4,
VILL, STX18, SHCBP1, POLE3, PBDC1, NDUFA6-DT, NDUFC1, PRR7, ENSG00000253971, ADNP, AC089998.2, ENSG00000270499, TMEM37, SNORA17A, IQCJ-SCHIP1, ENSG00000257319, AFG3L2, ENSG00000254042, RN7SL736P, ADGRE3, PNN, SLC39A4, DSP, LOC124900360, CELF2,
LARGE1, DLG1, SCO1, HBS1L, DGUOK-AS1, DCXR-DT, RN7SL568P, ENSG00000258674, STK17B, YAE1-DT, NDUFB2, NSMCE4A, NPEPPSP1, GIN1, ETNK1-DT, TUBB3, AC114776.1, COMMD9, ZNF892, LINC01676, AL139412.1, RPL19P14, PDSS1, MIR548AC, CHFR,
FAM177B, LCORL, ENSG00000166272, TMEM138, SPATA22, MAST2, MCM9, PLEKHB2, DPP9, ENSG00000269859, ZC3H6, PTGFR, NCBP1, ENSG00000279542, COPB2, TRPC2, ENSG00000267519, ENSG00000236153, ART5, ENSG00000228917, ENSG00000272894, SCUBE3, HEY2, COMMD6, GOLGA6L2,
RNU6-1154P, HSCB, BTG2, LINC02191, MOCS3, ENSG00000237876, AP3M2, MKNK2, PI16, PPP1R12C, AP2B1, ZNF184, ENSG00000245904, UNC50, AC004917.1, AC103591.3, AC008080.3, PRR5, SAMD11, PPP1R15B, SLIT3, NNMT, FUS, LINC02068, OR6C71P,
BRD9, ENSG00000215440, RARA, NT5C2, KAZALD1, ENSG00000251744, IFT80, ENSG00000100101, ENSG00000274760, ENSG00000233483, PDE4A, MECP2, ENSG00000233246, EXOSC2, ECE2, CNOT11, MRPS18A, OR5B12, ENSG00000268784, LINC01780, MAHAC, ENSG00000225808, R3HDML-AS1, MTFR1L, ENSG00000248238,
PROCA1, ENSG00000258538, TIGAR, ENSG00000227492, ENSG00000248121, TMEM183A, B2M, RPL36A-HNRNPH2, LOC105370792, ST6GALNAC6, RNF103, STYXL1, FCF1, CUL4B, SEMA4C, SERPINB1, ENSG00000279502, CLPSL2, STK35, NCBP3, CCND2, ZNF302, LRRC37A3, MUCL1, FLJ13224,
PZP, HMGN1P33, MIR5003, LTBP3, NARF, DYNC1LI1, RN7SL14P, ENSG00000257683, TRMT61B, FBXO42, ZNF185, ZBTB7C, RHBDD2, ENSG00000280028, PSMD11, ARHGAP21, LINC02981, RPS20P15, MCCC1, BKGD, LHX9, ENSG00000064489, TMEM253, NDUFS3, ACVR1B,
ZNF414, PTGR1, SUPT16H, PBX2, ISOC1, MT2A, BHLHE40, HBP1, DSCAM-AS1, ELF2, MPST, TRIP10, LINC01508, LINC01823, LINC01684, PUM1, MIB2, TSPYL4, KLHL18, BAK1, ENSG00000197943, ROBO3, TOX4, PRDM7, METTL22,
SH2D6, ENSG00000230438, DTX3L, HECW1, MAU2, TMEM62, ZSCAN30, STMP1, TM9SF4, PTPN6, ZSCAN16-AS1, NBPF11, GPT, UBL7-DT, RNA5SP177, PLEKHH1, WAS, UBE2Q2P1, RDX, MTPN, AC106028.2, USP32P1, AC022098.4, TDRD15, ADRA1D,
ZNF263, KIF26B-AS1, NECTIN2P1, PAPSS1, STRIP2, HIGD1A, ENSG00000269388, ENSG00000228918, LOC105371006, FZD5, LINC01781, PPP1R9B, ENSG00000267337, MAOB, TNFRSF19, ENSG00000269749, AC091493.1, PRDM10, PITPNM2, TPK1, ZNF136, ANKRD63, CHD9, SASS6, LOC100421142,
ENSG00000272896, UBP1, HSPA13, NEUROG3, IL10RB, DAB1, DYNLT1, BBOX1-AS1, MIR4434, OTUB2, PGAP3, UBE2V1, AOC3, ENSG00000272195, PPIAP36, RUNX3, CNKSR1, PHF21A, SLC25A5-AS1, UBE2V1P4, UBE2I, ACSL5, LTV1, AL161640.1, AL132855.1,
TRPS1-AS1, NUDT16L2P, RASGEF1C, TFIP11-DT, LINC02321, IFI35, CEP89, TIMP4, DPPA4, PCNX3, COX6CP13, APMAP, ENSG00000188365, ENSG00000259580, RERG-AS1, ENSG00000241456, RPL8P5, PGRMC1, TIMM23, TENM4, ZNF473, KYNU, YTHDC2, GID8, LYL1,
KCNJ11, SSPN-AS1, CDKL3, LINC00681, ZNF561, CCDC180, AC104129.1, DDX39B-AS1, RNU6-751P, LINC01978, EMC9, MIR4705, KCTD15, RMP24, TBC1D10B, ORC3, CLPP, CLINT1, SHTN1, RAB4B, NIPBL, ADISSP, SNORD1B, AL049796.1, AC020891.2,
TMOD3, ABCA17P, LYNX1, RWDD1, ENSG00000224157, RNU7-45P, PTGR2, MFNG, MUC1, PIP4K2C, WASHC5, TMCO6, CREB1, MYPOP, MBNL1-AS1, ISL1, CCNL1, HPF1, GPATCH8, PTGES2, MELTF-AS1, APOLD1, REC8, PRKD3-DT, CHORDC1,
ANGPT1, LINC02984, ENSG00000248772, CYB5R4, KATNBL1P5, CMC1, ID2, AC121764.1, ENSG00000279420, NR2F1, PBX1, BCR, TMEFF2, RAB33B, LOC124904522, RARG, LINC01342, PDE7A, RGP1, ESRG, MAPKBP1, ATF6-DT, CCDC92B, ESRRA, PPA1,
ENSG00000280303, SNX31, IGFL1, AC073487.1, MIR760, TMED7, CEP44, OR7A5, SET, MAP2K5-DT, ELOA, LIMK2, ZNF428, DISP3, SNIP1, UBE2H, LOC124906379, TEDC2, SENP7, ENSG00000259441, SMG9, COL9A1, CAPN3, RBFOX1, SS18L1,
MRPL40, RNA5SP155, ERP29, DHPS, PLBD2, RNU6-1241P, PSMC6, PXDN, AUNIP, ACBD5, VPS37B, KIFC1, EGR2, LOC124900371, ENSG00000250195, OSER1-DT, ENSG00000253858, ZNF674-AS1, ENSG00000283430, AL139120.1, SPAG17, LOC101927769, TCAP, ENSG00000227838, ARHGAP15,
LOC101928622, LINC-PINT, AL391262.1, GSE1, ENSG00000225742, PRPS2, AC012181.2, FKBPL, LINC00635, ENSG00000248674, LEMD3, RAB3A, GNG5, CADPS2, PPBPP1, ENSG00000176654, IZUMO4, POLDIP3, PPAN, OGT, GTPBP3, AC092162.2, ANG, PCNX2, HPSE,
LINC01907, SLC66A2, ENSG00000272508, NGEF, TBC1D20, ULK3, PIM1, TRAM1L1, AC100827.3, RUVBL1, ZNF221, NDUFB11, GCC2-AS1, AC008705.2, TOB2, RXFP4, PPARD, P3H4, ASCL4, UBE2E1, PDCD2L, DOCK3, LOC93429, LINC01979, EXOC2,
CLK2, NATD1, PLEKHA8, SNORD104, FAP, ENSG00000253702, ADCY7, CCDC167, ENSG00000214347, SP7, ICE1, ATP6V1C1, LRFN3, ENSG00000270852, AC006026.3, AP2M1, PRKAR1A, COX6CP18, LINC01696, NDUFB1, NEURL4, TRIM3, COL9A3, ENSG00000263809, NDUFA7,
NCKAP5, RN7SL484P, ZNF609, FKBP10, VPS33A, IDH3B, ANGPTL1, ZNF687-AS1, MAPK6-DT, ZNF831, NREP, MT-CYB, ZNF101, OMA1, GLMP, ENSG00000255966, ENSG00000280186, CYP4F3, RNU6-668P, MTCO3P11, RPRD1A, OXA1L, GOLGA4, KCND2, SLC9A5,
MANF, SYT9-AS1, PIAS2, ARHGEF1, ENSG00000267618, L2HGDH, NECAP2, ENSG00000234983, ESS2, LINC02903, TPSG1, DCLK3, TMEM150B, FIS1, MIR3074, CC2D1B, RNU6-171P, MIR5702, LOC105371430, BCAR1, LINC03053, INCENP, ARF1, ENSG00000139323, RPL9P12,
POLR1H, PCED1B, ARMH1, CCNYL1, RPL18A, ZC3H12A, LINC01549, RTF2, TRPS1, CENPH, CSMD3, CMPK1, FAM13A, FAM13C, VPS50, ENSG00000270588, C1orf220, EFCAB13, TMEM38B, ZNF583, SEC31A, MYL6, THRSP, SLC25A19, AGR3,
RNPEPL1, C4orf50, PLPP1, DNAJC19, PIPOX, PCSK1, SPECC1, AC010201.1, ENSG00000226608, CFAP45, CDC6, GTF3C2, TYK2, EML6, ENSG00000249345, HID1, BCL7B, ENSG00000230551, LLGL2, LPCAT1, KRT7, DCBLD2, Z99916.1, FANCI, GOLGA8CP,
NOA1, INPP5A, EYA1, HOXA-AS3, TRBV10-1, LSM5, S100A1, PLD3, WDFY3-AS2, ENSG00000272476, ENSG00000260018, ACSM3, Telomerase-vert, EPHA5, MIR193B, SLC20A2, LPIN3, ING5, NRDC, HNRNPL, ENSG00000231031, ZNHIT3, E2F3, AC022916.1, ANKS3,
AC027801.1, ENSG00000259632, LRRC8C, AMDHD2, RGS7, CEMP1, RN7SL30P, AC007849.1, CNKSR3, TXN, NDST3, RGS20, ENSG00000280277, AC066612.2, RNA5SP60, SP1, POLR2J4, FHAD1, RP1, SNX14, RNU6-337P, JADE1, LINC01913, KDM4D, AMOTL2,
C1R, LOC101929566, PHF5A, ENSG00000233255, ENSG00000279257, INPP4B, ZNF384, TMEM277P, RPL31P58, GIPR, ENSG00000178636, HMGB1, DENND4A, IMMT, AC013726.1, GPR162, MRM2, ALG6, ENSG00000236907, DEF8, LPAR2, TUBA1C, KCTD11, COQ10B, QTMAN,
IFI27L1, ENSG00000249590, IFNAR1, ENSG00000267022, CCDC9B, YOD1, ASB6, STAM2, CLDND1, YY1AP1, RABEP1, SH3BGR, KRTAP10-9, GRM8, SPRY4, PKP4, UXT, CCL2, TOP1MT, CCDC107, PLAUR, KCTD10, ZNF252P, OXSM, ENSG00000255033,
MTMR2, SEPTIN11, ENSG00000225173, AL360270.3, LINC01399, ANKRD33BP1, MFF, ENSG00000270209, NIPA2, TTYH3, RBM23, DCUN1D4, UCK2, TTC38, ENSG00000279609, ZMAT4, MIB1, CCDC28B, RBPJ, ENSG00000214999, ZNF277, MIR548X2, MRAS, MAP4K3-DT, GRHL2-DT,
MARCHF2, ZNF7, TTC8, CRK, RPS27, DERL2, ANKRD54, IRAK4, ENSG00000253879, FBXW7, Z99774.1, DDHD1, RNF114, PI4K2B, ENSG00000259589, GABPA, RWDD2B, E2F5, PRKCH-AS1, OSGEP, ENSG00000201581, ENSG00000235214, RC3H1-DT, AC016949.1, ENSG00000205622,
SEPTIN6, PDK2, CYB5B, FTH1, MEST, ENSG00000230068, AC116634.1, PHB2, BRME1, PLEKHF1, AL356441.1, HINT2, USP42, MGLL, ZSCAN31, CCM2, LINC02733, CSNK1A1, ENSG00000215483, CEP164, TRPM4, KRIT1, RAB2B, AHI1-DT, NUAK1,
DCXR, CNOT3, DNAJB5, WDR6, PANK3, CSRP1, POMGNT2, NDEL1, ENSG00000233703, FBRS, HOXA11-AS, TAMM41, LOC730338, USP19, DSP-AS1, HSD11B1L, LINC00327, MIR320A, ECI1, ENTPD1-AS1, AC006238.1, UBQLN1-AS1, ENSG00000268133, WDR76, PCTP,
AQP11, ENSG00000275645, SDAD1, ZNF704, PRPF40A, TRAIP, ENSG00000253445, SMIM33, IL37, SUCLG1, BMP8B, AC023078.1, SENP6, MACROH2A2, RPL6, DDIAS, PALS2, LINC02219, WAPL, PAPPA, ACTMAP, CAPG, TEX12, ADHFE1, LOC124900428,
LINC02889, LOC101928894, SERPINA1, VPS41, ZBTB26, ENSG00000235790, OSTC, TEAD2, DIAPH3, AC091045.1, SSR4P1, B3GLCT, CYB5D2, TBCC, N4BP1, KAT6B, DHX32, TMPRSS4, ATP5MF, NAA40, LINC02612, CALR3, RFPL2, EIF4EBP3, CEP128,
SNHG19, SHMT2, SREK1IP1, LOC100419639, MEX3B, ZFAND2A-DT, TRMT6, AC093904.1, ADAR, ENSG00000272556, LINC01555, GRPEL1, LRRC28, SCARB1, GZMK, ZNF573, ENSG00000272657, SOWAHA, TSC1, SLC12A2, PRPS1P1, MORN5, FAM110B, CCM2L, AC007879.1,
PDLIM4, ECD, SUCO, ENSG00000224086, ZMAT1, ENSG00000271888, RPS15AP3, AC134349.1, HMGB1P17, CBX5, ENSG00000272166, SLC16A1, MYNN, TMEM101, RNF123, ABITRAM, KIF17, MROH3P, SDE2, LINC02709, NOL4L, MIR200CHG, KRT5, AC068790.5, SPEF1,
KRTAP2-1, BIVM, SCAF8, DUSP6, FAM78A, MKI67, LINC01775, KANSL1L, DNAJB1, ATL2, BUD31, MTRR, LEKR1, FTO, ENSG00000249761, AC243960.1, RNU6-609P, ODAD2, C5orf47, AL049552.1, EPHA1, UCHL3, ZNF74, ENSG00000238085, NDUFA11,
ENSG00000279430, FGD5P1, PCDHA10, AC011491.3, CCDC3, MAN2A2, ABCB7, ENSG00000237021, LINC02014, ENDOD1, ADPRS, ATPAF1, TUFM, KMT5A, PPIA, VPS72, TMEM126A, GNPDA1, MIR615, RAVER1, WDR83, ENSG00000239445, NKAIN4, ECHS1, CTF2P,
FAM186A, GIT2, AL359258.2, ENSG00000253707, RUFY1, ANKRD42-DT, STRN3, DOLPP1, ENSG00000163156, ZC3H13, RAD18, ZNF276, FBXL14, RPL38, MT-TY, RNASE2, NECAB3, MADCAM1, JUP, ANO1, SOCS3, NXNL2, ATAD3A, COL13A1, ARID1B,
CTU2, CIDEB, ENSG00000146147, TRIM41, AC124276.1, RPS28, ZSCAN5A-AS1, AC116348.3, THTPA, ENSG00000214889, ZNF503, MIR550A1, TMEM106B, CYB561D1, AP003064.1, STEAP3, BBC3, ENSG00000277563, HDAC6, ORC2, LMAN2, ENSG00000258073, ENSG00000214145, MRPS30-DT, RUFY1-AS1,
TGILR, AARS2, MAPK12, N4BP2L2, HPAT5, PAFAH2, MIR17HG, ALDH3B2, KILH, DUSP28, EEF1AKMT3, AC093424.1, ATXN7L3B, MITF, ZSCAN22, RHOF, MCM3, EMC6, ENSG00000259700, ENSG00000229989, SIRAL2, ENSG00000187762, ENSG00000279692, ENSG00000270513, LIN54,
MRPL37, EIF2B1, DENND2D, AL137856.1, GPR176-DT, ENSG00000150076, MIR1915HG, ICMT-DT, CNOT6, SLC16A6, RN7SKP11, SLC41A1, TXNDC9, ENSG00000253124, RN7SKP114, GTF2A1-AS1, METAP1, CCT6P1, MYH10, RARS1, ENPP3, ENSG00000230373, AZIN1, TMT1A, ENSG00000227543,
KLK8, ENSG00000256028, ENSG00000271538, HCG20, ENSG00000182814, MECOM, FCHO2, ZEB1-AS1, AC010198.1, LINC02366, RNU5B-4P, PSMB10, SVEP1, NKD1, AC073359.2, STXBP3, RPL21P19, ENSG00000231991, NFE4, HKDC1, NCKAP1, SCP2, APBB2, NDUFAF8, TNS2-AS1,
PPHLN1, OR4X2, ENSG00000257341, PITX1-AS1, ENSG00000265907, AC007336.2, TMEM161B, ZBTB38, SULT2B1, SDSL, LGALS16, SNORD33, FARP1, RNASET2, SOCS7, NTHL1, SLC39A7, CTBP2, PON1, AGGF1, ZNF385C, ENSG00000259522, AC110285.5, PTPN12, USP24,
AL031710.2, VTN, KIF2A, ODR4, TMEM129, TFR2, MIR4519, PON2, RAI1, MEDAG, VEZF1, COX8A, EFNA3, LOC105372988, MAPK15, LOC124909446, ZNF516, SLC27A1, AL354892.1, SUCLA2-AS1, H4C16, SIPA1L3, ACBD7, DNAJC16, TM4SF18,
ENSG00000234590, DPP8, OR1J1, CHRNE, GTPBP4, ENSG00000273345, RNF138P2, AL356753.1, MYADM, MOSMO, C1QTNF1, TNFRSF10B, EIF3G, GALNT4, AC231533.1, RPUSD1, FBRSL1, IST1, SRRT, AP1G2, LIG3, ENSG00000230612, COMMD7, SSTR5-AS1, SCFD1,
DPP3, ITGAV, ENSG00000178458, ENSG00000233695, C2orf92, POLG2, OTUD7B, SUPT20H, PRORP, TSPAN12, AL359706.1, UMAD1, AL162431.1, FUBP3, KATNB1, AC009097.1, SH3PXD2A-AS1, REPIN1, ENSG00000279637, MED14, KHDC1, SART1, DOCK2, DENND5A, ENSG00000225975,
TTC36, SNHG29, ZBP1, ENSG00000156273, FKBP5, RHOG, PCDH1, METTL3, NPPA-AS1, MRPL34, AL161896.1, SUGP1, HMHB1, RPLP2P4, MIR4453HG, AC104457.2, STAG3L4, ZCCHC8, RASSF8, ENSG00000249240, ABHD10, ADGRG7, AC135371.1, ALKBH1, SDHAP2,
MYT1, FABP5P3, LRRC58, CNP, SOX7-AS1, NEIL1, PEX3, MCCC2, ENSG00000233797, TM4SF19-AS1, PROSER1, ERICH6, ETFDH, RNU6-857P, MRPL3, MSL1, EEF1A1P23, NKX3-2, YWHAH-AS1, PIGZ, CATSPERB, LSM8, WBP11P1, SORBS1, RNA5SP139,
TOP2A, LBR, STAP1, DCK, TYSND1, LRRC15, SLC50A1, ABCA3, SERTAD3-AS1, CARD10, RHCE, BFSP2-AS1, APC, PRKCZ-DT, SENP5, LOC100420020, SEMA5A, WASL, SLC33A2, RAB7A, DPP10, LAD1, SCLY, ZNF608, LOH12CR2,
TOM1L2, GEMIN7, CYP20A1, ENSG00000279641, TRIP12, ZNF691-DT, PDE4B, AGBL5-AS1, TNKS, SAMM50, NSUN2, SLC9A8, ACSF3, HMGB3P6, FBXO24, C19orf44, BTBD3, AL359878.1, LRRK1, POU6F2, LINC01716, UBASH3A, SLC25A14, MED4, ENSG00000250222,
SNORA27, TMCO4, LAMB1, ELMOD2, CDK10, AC027287.2, EOLA2, ENSG00000214283, PINK1, CCDC136, RNU6-830P, TMPRSS13, LRP2BP, TTYH1, RPL13, ILKAP, ANKS1A, CCDC85C, INO80B-WBP1, TSSC4, ENSG00000279407, BCL10, HMGN4, RNFT1, STON2,
ENSG00000267395, CSGALNACT2, BCHE, CYP2E1, ZCCHC2, MATCAP2, C6orf58, IDH3A, TRUB1, RAB5C, PHKA2, RAD54B, ENSG00000279567, PPP2R5B, CSN1S1, AL669970.1, GRAMD1B, TCF12, GBP3, ENSG00000234931, KEAP1, TRAV38-1, ENSG00000250672, NASP, ENSG00000244283,
C22orf39, MED30, NCMAP, ENSG00000255073, ENSG00000229666, VKORC1L1, RB1, CENPT, PPIB, AC009630.2, AC093512.1, LINC02310, NSUN5, CRIP3, EQTN, FGL2, MPG, LOC100420642, ENSG00000260430, USO1, ENSG00000251363, LINC02345, RNU4-72P, FHL1, SLC25A3,
RNF207, ENSG00000223679, RPL36P1, NFE2, MIR548AE2, RGL3, RPL7A, UTRN, RORA, ABCF3, PPP1R42, DNMT1, PYCARD, BDNF-AS, AP001922.6, AC103952.1, GOLM2, ENSG00000238279, CLCF1, MYRIP, CACNA2D1, PPEF1, CCDC194, C10orf143, BTN3A3,
LRRC49, EEF2, SLC33A1, ENSA, RPL37P13, SRA1, CRYGEP, HDAC9, PLAGL1, AK3, PEG10, POLA2, RPS6P17, LTBP1, KDF1, HMGN1P15, ID3, PWWP2A, NKAP, RYR2, SKA2, C2orf42, RNU6-728P, TFAP4, ANXA2,
LRRFIP1, RNU6ATAC30P, TTLL13, ATF7, ENSG00000256646, ZNF580, MIR933, RAP1A, RNU6-138P, PRPF6, PLXNB2, SMARCC1, MIR1289-1, PAICS, MTAP, SERF2, FOXP2, ENSG00000258491, LRRCC1, RPRD2, CARMIL1, PNISR, AC092143.2, FAM204A, SEC23A,
MIR3913-1, EMC1-AS1, FPGT, SLC5A6, GPR82, SSB, FEM1A, MPLKIP, AC125603.1, PCBP3, SH3BP5-AS1, SLC10A5, CZIB, TMEM242, AC016542.1, ST7-OT4, THAP2, SF3B5, BCAS2, SIRT1, TGIF1, SLC4A2, EBLN3P, PTPRN, ENSG00000242634,
ABCA5, AL162591.2, TCF25, FBXL12, SNHG11, UBXN7-AS1, CFAP97, SEC22B, MGST3, RN7SL688P, SNAPC4, NPLOC4, BAZ2B, RFK, HSPE1, LINC02803, RPS2P31, EEF1AKMT1, TRIM11, FKBP11, G6PC3, MCFD2, KIAA0319L, RAB33B-AS1, ZNF829,
POLB, AL138899.1, RNU6-680P, ENSG00000259251, CFAP47, MAPRE2, CYP46A1, TMEM51, MRPL46, MCF2L, ENSG00000118976, RPS10, MYL7, MBTD1, DRAXIN, ENSG00000279696, ENSG00000205056, IL6ST, FOXN3, RPS2P36, ENSG00000228407, ERAL1, C19orf85, ARG2, THOC6,
RNU6-189P, AC010519.1, BCL2L1, DCLRE1A, ENSG00000253695, SLC39A8, AMPD3, TGFA, TLNRD1, LENG1, GPATCH2, ENSG00000278708, NEK7, LINC01108, PLCB3, ARSK, MIR3173, NELL1, ENSG00000229097, RNU1-142P, AC093503.1, AC011498.1, BNIP3, ATF7-NPFF, LINC01152,
AC015722.1, SOWAHB, OXSR1, AC007993.2, CSMD1, BCL11A, LITATS1, CAPRIN1, MAPK6, PIF1, TGOLN2, PLCZ1, GTF2H1, ENSG00000243349, CRIPT, ARFGEF1, SRD5A3-AS1, CHD2, RND1, ENSG00000256708, MAPKAPK5-AS1, LTBP4, NME6, MARK1, MST1,
SLC6A4, LAMP1, NME9, MRPS10, PHC1, ENSG00000253618, DOK6, NEB, FUT4, ENSG00000224505, AL591719.2, MRFAP1L1, RNA5SP61, AC015987.1, NEURL1B, EIF5A, TSLIG3C, NPR3, MAGEF1, RPL11P1, KCNIP2-AS1, TRIM56, ENSG00000251685, AKR1E2, MIR6853,
AC084864.1, SUOX, ZNF852, NDUFA5, GMPR2, PKMYT1, MIRLET7A2, WARS1P1, AC018904.2, WDR75, ENSG00000164393, RIBC1, AC021594.2, PPT1, ENSG00000255563, CUTC, PLEKHD1, ENSG00000215790, CD70, LINC02572, PEX39, POM121C, ENSG00000258653, SLC25A38, ENSG00000255899,
ZNF623, PPIAP65, FHOD1, ENSG00000235354, LINC02535, ENSG00000258623, ABL1, VAMP3, ANTXR2, LINC01584, TCEAL3, TLR8-AS1, RNU6ATAC39P, LY6S-AS1, DNASE2B, RNU6-331P, MTCL3, WDR44, TPTE2-AS1, ENSG00000279001, TP53I3, ARHGAP33, ENSG00000232298, UBA2, SAXO1,
MR1, REXO4, ENSG00000262728, ENSG00000258476, TMPO-AS1, PRAMENP, AC139149.1, CCT2, SNORD53B, WBP11, DDX47, CXCL16, SCAMP5, EYS, RCAN3, HEATR1, RNVU1-22, RNASEH1-DT, ENSG00000240050, SLC16A9, BAZ2B-AS1, PLGRKT, SPRY1, BMAL2, ADGRV1,
FRG1, AC211433.2, ASTILCS, NELFA, ZNFX1, TNFSF15, C1QTNF4, ENSG00000234177, THBS3-AS1, N4BP2L1, ENSG00000249378, ENSG00000259060, PUF60, GPA33, TMCC1, ATP1A4, CENATAC, WDR7, PHB1, ENSG00000227110, TP53I13, SLC39A13-AS1, ENSG00000232144, PSMD12, MTG2,
ANGPTL5, MTCO1P49, ENSG00000249262, AC116158.2, MTRF1, KLK2, ETV7, ENSG00000272081, STK31, FXYD6-AS1, ZWILCH, TMEM184C, TRIM6-TRIM34, MAPK8IP3, RNF170, ZSCAN18, KIF26B, MVB12A, COTL1, ALDH6A1, CCDC43, REEP4, FRMD6, ANKFY1, RALB,
TP53INP2, LSM3, LINC01359, AC051619.8, ENSG00000224407, WSB2, TJAP1, H2BC12, CHROMR, MTRF1L, ENSG00000270996, SAR1A, MRPL9, WDR37, FAM162A, RAD9A, ASCL5, MATCAP1, RNU6-944P, MIR3929, DOCK7-DT, ENSG00000227383, ASPHD2, CPPED1, ENSG00000250654,
FEN1, CTH, CLEC16A, PHLPP2, PER1, SUV39H2, ENSG00000203709, S100A11, FGF9, ST13P12, AL669970.2, AGFG1, SNX1, AL391834.1, LOC100507250, MSRB1, ENSG00000257905, ENSG00000230337, SEPTIN9, CUL4A, RPL39P28, PAXBP1, IGLJCOR18, ROR1, BORCS5,
SOX5, AC063962.1, ACTG1P25, ST8SIA3, AC090409.1, RGS1, ALCAM, YIPF2, ZC3HC1, ENSG00000214369, HOXA6, AC103702.1, PNPLA8, CADM4, RAB11FIP2, PHETA1, MIR638, RBM4B, RPP30, SOX2-OT, NFKBIL1, HSDL2, GABARAPL1, AC068724.1, AC010082.1,
ENSG00000241143, BTG2-DT, ZNF697, DDAH1, DSE, CCNA2, TBC1D31, FCER1A, CYTIP, U47924.1, PPIH, ZNF503-AS1, NKAPP1, AC239868.3, KLHL3, RN7SL346P, SAP130, CUPIN1P, B3GNT5, NCAPD3, AL031432.1, CNOT12, OXNAD1, ABCC11, ENSG00000213118,
SNORA16A, PKNOX1, LRRC51, TUBGCP5, RNU6-397P, NUP160, NFE2L3, SPA17, CDK8, KRT18P6, FNDC1, BSG, CYTH2, SDHB, PIP5KL1, OTUD6B, ENSG00000224885, ZW10, RPL37, MEF2A, TRIM33, AL357793.2, FBXO46, LINC00261, GGA1,
ENSG00000272282, CWC25, NUP214, MIR4505, ATP6V0D1-DT, EGR3, ZNF367, CUX1, ENSG00000272662, RBMX, PPP1R3F, AC131211.1, SMIM14-DT, STAT4, SNORA13, NECTIN3, ENSG00000229642, GPAT4, ZNF782, ENSG00000228067, MTM1, SRPX2, ENSG00000261553, TRUB2, ZNF426,
KCTD21, LOC105374041, RN7SKP226, SPATA4, FANCM, MOCS1, AC090912.1, RNU4-41P, PRKCZ, ENSG00000269307, GEMIN4, MIR202HG, SIX2, GOLM1, WDR48, ENSG00000257865, INA, ZNF546, AC019254.1, ENSG00000244247, RRAGC, AC023043.4, FAXC, G3BP1P1, ENSG00000224032,
PRXL2C, ENSG00000213400, CCDC183-AS1, EIF3H, AL731563.2, PPP2R2C, ENSG00000233677, COL16A1, SCARNA17, HSP90AB1, PRKD2, TTYH2, SLC22A5, ENSG00000251368, SLC4A8, H4C2, CD58, RASGRP4, SH3BP1, ENSG00000281039, ZNF460, RPS19BP1, ANAPC13, ENSG00000267239, ANKRD13C,
PSMB8, DNAJC24, MIR548D2, ENSG00000276116, RBM20, AL353771.1, ENSG00000237054, RPL21P9, RFX3, ZC3H11D, COA8, ST20, GVINP1, H2BC4, MAGOH, DDX55, CYP26A1, ENSG00000241690, MT-ND4, AC034213.1, ENSG00000235121, INTS1, ANKRD55-AS1, ADRA2B, JRK,
ENSG00000248408, ARHGEF11, RPL7, LOC124904695, DELE1, MACROD2, AC074032.1, C9orf43, AC087388.1, PTRHD1, DENND6A-DT, PLCH1, ENSG00000226386, RPSAP74, HECTD3, CCNJ, UTP18, ENSG00000227540, CFAP90, MIR3116-2, ENSG00000279815, AC097372.4, ENSG00000249776, PKM, CEP152,
ENSG00000236677, ENSG00000276496, ENSG00000236770, CDX2, ENSG00000270876, REPS1, FOXK1, MBTPS2, LAPTM4B, MRPL57, COPE, NANOG, DBT, PLPP3, PXK, CELF1, ENSG00000259003, ARF6, AL161421.1, MIR4500, LINC02303, EIF2B4, ELK3, SLC5A3, CHCHD3,
MZF1, SLC22A11, AP005137.2, TEX14, AMPD1, COSMOC, LOC375196, AC124067.1, SLC25A45, UBR3, ENSG00000279689, PIGX, ADAM15, SULT1A2, AC135457.1, METTL13, IPO4, AC087749.2, MIR4999, CFAP263, ACTR6, AKAP3, DNAI3, AC144450.1, DHX57,
PELI1, KCNAB1, KPNA4, SOD2, TMED10, AC004801.5, LINC00471, HS3ST5, MEI1, CRIM1, ABHD18, ZIC1, LAMC2, ENSG00000258894, RRM2B, PTGFRN, IMPA1, LINC02987, PLCG1, ENSG00000283440, WNT6, AL161757.2, SCARNA2, PYGO2, ZNF215,
MACIR, KRTAP3-1, PPP1R13B-DT, WTAP, CRTAP, ENSG00000231723, EIF2S1, POU2AF3, GH2, TMC4, PPP3R1, ADAMTS7P4, LOC124904242, EIF2B3, ANAPC4, GPR146, AL133355.1, LINC01562, C2orf68, ATF4, BLVRA, ENSG00000248778, BRAF, TRIM59, RNY4P14,
MUS81, AC074044.1, HEMK1, MZT2A, TRAV29DV5, NUDT16-DT, ENSG00000274732, WNT16, ENSG00000258924, MIR3185, SLC60A2-DT, AC008277.1, LINC02951, ELN, UBE2F, LOC105371240, ENSG00000184220, CHI3L1, MTNR1A, ENSG00000271596, GAK, TMEM167A, TDRD6-AS1, NUDT15, DUSP3,
USP20, GBA2, RSRC2, HOXB1, RPL4, ENSG00000228144, GIPC1, MTA1, RPEP1, KCTD9, PFN1, RSRC1, DAPL1, ERC1, HDDC2, NXT1, MXI1, HNF4G, AL079307.2, KXD1, SDHAP3, LOC730098, ARHGAP10, NT5C3A, TIMM17A,
LINC00941, SLC38A9, IMPDH1, TUFMP1, TBC1D24, ENSG00000232603, PSPH, CYB5A, SRGAP3, GARIN5A, ALG11, SRP9, DKFZP434A062, AGFG2, PFKFB3, PATL2, CCNB1IP1, PLEKHO1, AC004875.1, HNRNPUL1, GLYATL2, HMGXB4, MTND4LP21, UBR2, ZNF248,
HMGA1, FICD, NRP2, PGAP6, LOC105370947, SNX30, HOOK2, ENSG00000244479, ARHGAP8, YAP1, CKAP2, SLC35B4, TMEM42, LINC00324, PARM1, RNU6-1327P, SPOPL, ARX, GGCX, PPM1F, RNU6-390P, AGAP1, ANKRD44, DUSP12, GLUD1,
LINC03143, AC004946.1, GABRE, AC016722.3, GTSE1-DT, MYC, RRAGB, CBY1, AL355076.2, MED13, STYK1, PRH1, ENSG00000279320, LOC124902453, PET100, ENSG00000281721, POGZ, IFTAP, RPL17, PPM1G, ENSG00000228737, TRBV14, ZMPSTE24, CYTH1, C19orf38,
C11orf24, SACK1E, RNU6-563P, ENSG00000269711, NT5C1B, AC009305.1, DNAI1, ZNF597, FAM76A, ENSG00000260170, OCLN, LOC100506235, ENSG00000259164, USPL1, TBC1D13, ENSG00000255823, BCKDHB, NCKAP5L, ENSG00000233352, TRAK1, PNO1, ENSG00000268205, AC008655.2, ATP6V0E2-AS1, ARMH4,
CREBBP, LINC02846, ZNF839, ENSG00000258605, BCL2L14, SYAP1, PIGM, LOC124907880, SOCS5, ZNF420, CDK11A, ZBTB20, PARD3, LOC105370969, RALGAPA1, AC097358.2, PIGF, CISD3, ENSG00000279539, PEAK1, SMC6, MIR1288, MIR302CHG, SARNP, ASPM,
EIF2AK2, RPL27A, TMED8, LINC00513, CRAT, C4orf54, HMGA2-AS1, ERCC3, TEX15, ENSG00000220204, DUSP7, TPT1, C11orf71, HMCES, ENSG00000255568, PDE4D, ZNF230, MIR376A2, AC010768.4, STAMBP, RBM33, ENSG00000257221, ACTR3, AC136285.2, PLEKHM2,
MYRFL, GAS2, GATA3, HNMT, AP001267.1, CLUH, ENSG00000272297, USP16, AGPS, LAMB2, MTRFR, ENSG00000226519, TBC1D17, UBR1, TRIL, ENSG00000256879, CLDN19, IFT172, NR1H3, ZNF354A, RAB8B, SLC25A26, ANKHD1-EIF4EBP3, STAM, OR8D4,
KRT15, SRSF5, KDM3B, RTL6, SLC9C1, SLC25A35, UBE2D2, C4orf46, GPR171, LYPLA1, RNASE4, CYP2B6, ENSG00000272822, EMC1, PTCD2, PHF8, ENSG00000232608, AC034102.3, SLC16A3, SMG1P3, PPM1L, TOPBP1, ZNF280B, CCSAP, AC017015.2,
GDI1, TOMM20, CCDC138, BFSP1, RNU6-304P, SEPTIN7-DT, ENSG00000270504, PLOD2, GNA15-DT, NXN, SIRT3, FCGR2A, LOC100420930, ERF, DDX1, PBX3, AC012501.2, THADA, Z99572.1, FCGRT, MAP2K4P1, COX7C, DIO3OS, ENSG00000225806, MIR548H3,
CLIC1, F2RL1, SRRM2, ZNF579, AL158071.4, LZTR1, LYRM2, ENSG00000262001, IMPG1, C2orf15, LOC646665, HABP2, ANXA3, CHILL1, SGO2, TSPAN18, NOVA1-DT, CCDC190, AC144836.1, DCTN5, RORA-AS1, ASF1A, ENSG00000254483, RFC2, OPN5,
NSL1, POFUT2, ESR1, FIG4, ENSG00000278200, TSPYL1, ENSG00000231881, BAX, DCAF12, RCAN2, ZKSCAN4, BZW1-AS1, PPFIA1, NAF1, ENSG00000227417, AL161937.1, DPY19L4, ENSG00000248227, SYNJ2BP, MFSD6, ADAMTS9-AS1, RNU5E-1, ENSG00000248715, BTBD19, DCN,
ZNF512, AP000757.2, ALS2, YES1, RFFL, SLC38A4-AS1, ENSG00000282278, ENSG00000230124, NFATC3, RERE, ZPBP, PROSER3, CDC20-DT, PARP8, ENSG00000283299, INTS7, ENSG00000281760, ENSG00000234233, BCCIP, RBM47, HNRNPD, MIA3, SPNS3, UTP23, NEURL2,
BAG5, C1orf35, ENSG00000240704, IFITM4P, AC096644.3, DENND5B-AS1, REV1, TWSG1-DT, FBXL2, ENSG00000213594, HMGN2, RAET1E, ERCC8, ABCF1, GARS1, C2orf80, AC104389.5, AC005759.1, ENSG00000249572, PPP1R37, ARL4A, IFI44L, AC015849.2, KIAA1755, PTPN4,
CD46, SSPOP, COPS3, CARD8-AS1, ENSG00000268744, NOL7, AGAP2, ENSG00000270316, CSTF2T, DYRK4, DLG5, KIFBP, AGBL5, DDX49, GM2A, DLX1, UROD, MTARC1, ENSG00000250299, CYSRT1, KIAA1143, ENSG00000196295, ITGB5, ACAP2, MPRIP,
SLTM, RAB37, SGK3, RSPO2, NEAT1, RAD23B, AC009163.7, RPH3A, OARD1, GCLC, CALHM4, NOB1, LOC105370489, EPHA1-AS1, ZNF436, CD101-AS1, ENSG00000213376, SPPL3, IGF2BP2-AS1, KDM5A, TOGARAM2, BTRC, MSL3, POLR1B, ENSG00000229447,
NKAIN3, PLPP4, RGS9, AIMP1, SPTLC1, NARS2, ABT1, ARHGAP23, METTL23, ENSG00000223768, UBE3B, STXBP4, GET3, TRAF3IP2-AS1, WDR25, DCAKD, RBBP9, EXD3, ENSG00000224322, FGF1, SLC40A1, PGGT1B, TRGV7, ENSG00000267140, CPNE8,
SV2B, PEA15, NRBP1, THAP5, SLX4IP, WDCP, ABHD11, RAB11B-AS1, ENSG00000261067, SACM1L, GMPS, ENSG00000226853, TXN2, AC138466.1, NDUFB3, ELF3, GDI2, LYPD1, QRICH1, CHRNB2, LINC00896, LINC02168, AREL1, NTSR1, LIAT1,
GMIP, ST7L, ENSG00000207922, ARRDC3, AL356133.2, THBS4, ENSG00000269181, NDUFA9, PRCP, DRD3, ABCD4, MRPL32, SMUG1, EPB41L4B, LOC105372480, H2AC13, GOSR2, ZNF771, DPF1, DTD1, SNX15, ENSG00000203363, RN7SL4P, ENSG00000271741, ENSG00000259826

Factor: TCF7L2 (transcription factor 7 like 2)
